protein domain specific binding (GO:0019904)
Rattus norvegicus, miEAA, GO Annotations indirect mature

microRNAs (46):
- rno-let-7d-3p
- rno-miR-138-5p
- rno-miR-29b-3p
- rno-miR-320-3p
- rno-miR-133a-5p
- rno-miR-146a-5p
- rno-miR-128-3p
- rno-miR-19b-3p
- rno-miR-382-5p
- rno-miR-93-5p
- rno-miR-203a-3p
- rno-miR-378a-3p
- rno-miR-503-5p
- rno-let-7i-5p
- rno-let-7b-5p
- rno-miR-140-5p
- rno-miR-21-5p
- rno-miR-200a-3p
- rno-miR-34a-5p
- rno-let-7a-5p
- rno-miR-185-5p
- rno-miR-132-3p
- rno-miR-141-3p
- rno-miR-139-5p
- rno-miR-124-3p
- rno-miR-378a-5p
- rno-miR-542-3p
- rno-miR-129-5p
- rno-miR-1-3p
- rno-miR-181d-3p
- rno-miR-206-3p
- rno-miR-218a-5p
- rno-miR-30a-5p
- rno-let-7c-5p
- rno-miR-27b-3p
- rno-miR-182
- rno-miR-433-3p
- rno-miR-92a-3p
- rno-miR-9a-5p
- rno-miR-450a-5p
- rno-miR-290
- rno-miR-223-3p
- rno-miR-181a-5p
- rno-let-7d-5p
- rno-miR-27a-3p
- rno-miR-29a-3p
